Phenotype: abnormal iris pigmentation
Species: Mus musculus
Database: Mouse Genome Informatics, Mammalian Phenotype annotations of single-gene genotypes
Description: anomalous coloring of the adjustable membrane, composed of the stroma and pigmented epithelium, located just in front of the crystalline lens within the eye
Identifier: MP:0005102
Parent terms: is a abnormal iris morphology; is a abnormal eye pigmentation
Child terms with annotated genes: abnormal iris stromal pigmentation (2)

Genes whose perturbation gives this phenotype (30):
- Aasdhppt (aminoadipate-semialdehyde dehydrogenase-phosphopantetheinyl transferase): Aasdhppt<tm1.1(KOMP)Vlcg>/Aasdhppt<+>
- Abi2 (abl interactor 2): Abi2<tm1b(EUCOMM)Wtsi>/Abi2<tm1b(EUCOMM)Wtsi>
- Bloc1s5 (biogenesis of lysosomal organelles complex-1, subunit 5, muted): Bloc1s5<em1(IMPC)Tcp>/Bloc1s5<em1(IMPC)Tcp>
- Ccdc28a (coiled-coil domain containing 28A): Ccdc28a<tm3b(EUCOMM)Wtsi>/Ccdc28a<tm3b(EUCOMM)Wtsi>
- Col18a1 (collagen, type XVIII, alpha 1): Col18a1<tm1.1(KOMP)Vlcg>/Col18a1<tm1.1(KOMP)Vlcg>
- Dct (dopachrome tautomerase): Dct<Slt-lt3J>/Dct<Slt-lt3J> PMID:18715234
- Dtnbp1 (dystrobrevin binding protein 1): Dtnbp1<tm1b(EUCOMM)Hmgu>/Dtnbp1<tm1b(EUCOMM)Hmgu>
- Eddm3b (epididymal protein 3B): Eddm3b<tm1b(KOMP)Wtsi>/Eddm3b<tm1b(KOMP)Wtsi>
- Epb41l1 (erythrocyte membrane protein band 4.1 like 1): Epb41l1<tm1b(EUCOMM)Wtsi>/Epb41l1<tm1b(EUCOMM)Wtsi>
- Frmd4b (FERM domain containing 4B): Frmd4b<tm1b(EUCOMM)Wtsi>/Frmd4b<tm1b(EUCOMM)Wtsi>
- Fshr (follicle stimulating hormone receptor): Fshr<tm1(KOMP)Vlcg>/Fshr<tm1(KOMP)Vlcg>
- Gpnmb (glycoprotein (transmembrane) nmb): Gpnmb<R150X>/Gpnmb<R150X> PMID:10192392; Gpnmb<R150X>/Gpnmb<R150X> PMID:16827931
- Hps1 (HPS1, biogenesis of lysosomal organelles complex 3 subunit 1): Hps1<ep>/Hps1<ep> PMID:18715234
- Hps3 (HPS3, biogenesis of lysosomal organelles complex 2 subunit 1): Hps3<coa>/Hps3<coa> PMID:18715234
- Hps5 (HPS5, biogenesis of lysosomal organelles complex 2 subunit 2): Hps5<em1(IMPC)J>/Hps5<em1(IMPC)J>
- Hsf4 (heat shock transcription factor 4): Hsf4<tm1b(KOMP)Wtsi>/Hsf4<tm1b(KOMP)Wtsi>
- Kdm8 (lysine (K)-specific demethylase 8): Kdm8<tm1a(EUCOMM)Wtsi>/Kdm8<+>
- Lyst (lysosomal trafficking regulator): Lyst<bg-slt>/Lyst<bg-slt> PMID:13943454; Lyst<bg-J>/Lyst<bg-J> PMID:18715234; Lyst<bg-grey>/Lyst<bg-grey> PMID:16518687
- Mitf (melanogenesis associated transcription factor): Mitf<Mi-Crc>/Mitf<+>; Mitf<Mi-H>/Mitf<Rorp> PMID:11929848; Mitf<Rorp>/Mitf<Rorp> PMID:11929848; 4 more
- Pitx2 (paired-like homeodomain transcription factor 2): Pitx2<egl1>/Pitx2<egl1>
- Pitx3 (paired-like homeodomain transcription factor 3): Pitx3<ak>/Pitx3<ak> PMID:4970465
- Rab38 (RAB38, member RAS oncogene family): Rab38<cht>/Rab38<cht> PMID:18715234
- Sars1 (seryl-tRNA synthetase 1): Sars1<tm1.1(KOMP)Vlcg>/Sars1<+>
- Slc24a5 (solute carrier family 24, member 5): Slc24a5<tm1Lex>/Slc24a5<tm1Lex> PMID:18424845
- Slc38a8 (solute carrier family 38, member 8): Slc38a8<em1Lmon>/Slc38a8<+> PMID:37862028
- Tmem98 (transmembrane protein 98): Tmem98<Rwhs>/Tmem98<Rwhs> PMID:31266059; Tmem98<em1Jkn>/Tmem98<em1Jkn> PMID:31266059; Tmem98<em2Jkn>/Tmem98<em2Jkn> PMID:31266059; 3 more
- Trip13 (thyroid hormone receptor interactor 13): Trip13<tm1.1(KOMP)Vlcg>/Trip13<tm1.1(KOMP)Vlcg>
- Tyr (tyrosinase): Tyr<c-h>/Tyr<c-h> PMID:21968110
- Tyrp1 (tyrosinase-related protein 1): Tyrp1<B-lt>/Tyrp1<B-lt> PMID:18715234
- Vps33a (VPS33A CORVET/HOPS core subunit): Vps33a<bf>/Vps33a<bf> PMID:18715234
